Disease: cone-rod dystrophy 18
Species: Rattus norvegicus
Database: Alliance of Genome Resources disease annotations
Description: A cone-rod dystrophy that has material basis in homozygous mutation in the RAB28 gene on chromosome 4p15.
Identifier: DOID:0111024
Synonyms: CORD18; RAB28-RELATED DISORDERS
Parent terms: is a cone-rod dystrophy
Evidence codes: IEA electronic annotation

Associated genes (1):
- Rab28 (RAB28, member RAS oncogene family): implicated via orthology, IEA based on RAB28 (Hsa), Rab28 (Mmu)
